Nephrogenic Fibrosing Dermopathy
Homo sapiens, Rat Genome Database disease ontology annotations

A chronic, acquired, idiopathic, progressive eruption of the skin that occurs in the context of RENAL FAILURE. It is sometimes accompanied by systemic fibrosis. The pathogenesis seems to be multifactorial, with postulated involvement of circulating fibrocytes. There is a strong association between this disorder and the use of gadolinium-based contrast agents.

Identifier: DOID:9007889
Synonyms: Nephrogenic Fibrosing Dermopathies; Nephrogenic Systemic Fibroses; Nephrogenic Systemic Fibrosis
Parent terms: is a skin disease; is a Fibrosis
Evidence codes: EXP inferred from experiment; IAGP association of genotype and phenotype; IEP expression pattern; ISO sequence orthology

Genes annotated directly (6):
- ACTA2 (actin alpha 2, smooth muscle): EXP from CTD PMID:20570839
- CCL7 (C-C motif chemokine ligand 7): ISO PMID:19131226
- CCL8 (C-C motif chemokine ligand 8): EXP from CTD PMID:20959327
- COL1A1 (collagen type I alpha 1 chain): EXP from CTD PMID:20570839
- MMP2 (matrix metallopeptidase 2): IEP PMID:20708474
- MMP9 (matrix metallopeptidase 9): IEP PMID:20708474

Shown not to apply (1):
- CAV1 (caveolin 1): no association, IAGP PMID:23051628
